Organism: Homo sapiens
Source: miEAA, miRTarBase mature

microRNAs (2):
hsa-miR-373-3p hsa-miR-335-5p

microRNA set: CD24P4
